Organism: Homo sapiens
Source: Probes & Drugs

Targets (5):
- PMP22 (peripheral myelin protein 22): biochemical pActivity 4.12
- BLM (BLM RecQ like helicase): biochemical pActivity 4.0
- ABCC4 (ATP binding cassette subfamily C member 4 (PEL blood group)): cellular pActivity 5.52
- NFO: biochemical pActivity 4.35
- LMNA (lamin A/C): biochemical pActivity 4.6

Compound: prasterone sulfate
